GO term: nuclear receptor-mediated corticosteroid signaling pathway
Species: Homo sapiens
Database: Gene Ontology annotations
Description: A nuclear receptor-mediated signaling pathway initiated by a corticosteroid binding to an intracellular receptor of the nuclear receptor protein family, and ending with regulation of a downstream cellular process, e.g. transcription.
Identifier: GO:0031958
Synonyms: intracellular corticosteroid receptor signaling pathway
Parent terms: is a nuclear receptor-mediated steroid hormone signaling pathway
Child terms with annotated genes: nuclear receptor-mediated mineralocorticoid signaling pathway (1); nuclear receptor-mediated glucocorticoid signaling pathway (4)
Aspect: biological process
Evidence codes: IEA electronic annotation

Genes annotated directly (1):
- NR3C1 (nuclear receptor subfamily 3 group C member 1): involved in, IEA

Further genes annotated to more specific terms (4):
CALR, JAK2, NEDD4, YWHAH
